Organism: Aspergillus nidulans FGSC A4
Source: Gene Ontology annotations
Aspect: biological process
Evidence codes: IBA biological aspect of ancestor; IEA electronic annotation

Genes annotated directly (1):
- ANIA_01968 (trans-2-enoyl-CoA reductase (NADPH) TSC13): involved in, IBA

Genes annotated directly: involved in, IEA (12):
ANIA_04405, ANIA_08806, sur2, ANIA_05868, ncr1, ANIA_02333, ANIA_07375, ANIA_05688, tsc10, ANIA_04592, ANIA_10452, ANIA_03927

Further genes annotated to more specific terms (26):
AN5861, ANIA_00918, ANIA_00981, ANIA_01176, ANIA_01522, ANIA_01933, ANIA_01950, ANIA_01989, ANIA_02464, ANIA_03249, ANIA_04245, ANIA_04332, ANIA_04991, ANIA_04992, ANIA_05000, ANIA_05850, ANIA_06435, ANIA_06534, ANIA_07601, ANIA_08117, ANIA_08896, ANIA_10529, ANIA_11000, ANIA_11072, lcb2,
lcbA

GO term: sphingolipid metabolic process
The chemical reactions and pathways involving sphingolipids, any of a class of lipids containing the long-chain amine diol sphingosine or a closely related base (a sphingoid).
Identifier: GO:0006665
Synonyms: sphingolipid metabolism
Parent terms: is a lipid metabolic process
Child terms with annotated genes: ceramide metabolic process (17); inositol phosphoceramide metabolic process (4); glycosphingolipid metabolic process (5); sphingolipid biosynthetic process (30); sphingolipid catabolic process (6); sphingoid metabolic process (8)
